Organism: Homo sapiens
Source: Gene Ontology annotations
Aspect: biological process
Evidence codes: IDA direct assay

Genes annotated directly (1):
- CD33 (CD33 molecule): involved in, IDA PMID:10887109

Further genes annotated to more specific terms (46):
- A0A191URJ7
- A0A1W2PQF6
- A0A1W2PRS3
- A0A2R8YCY7
- A0A5F9Z9Y6
- A0A5F9ZH88
- CLEC12B (C-type lectin domain family 12 member B)
- FCAR (Fc alpha receptor)
- GP6 (glycoprotein VI platelet)
- HLA-G (major histocompatibility complex, class I, G)
- KIR2DL1 (killer cell immunoglobulin like receptor, two Ig domains and long cytoplasmic tail 1)
- KIR2DL2 (killer cell immunoglobulin like receptor, two Ig domains and long cytoplasmic tail 2)
- KIR2DL3 (killer cell immunoglobulin like receptor, two Ig domains and long cytoplasmic tail 3)
- KIR2DL4 (killer cell immunoglobulin like receptor, two Ig domains and long cytoplasmic tail 4)
- KIR2DL5A (killer cell immunoglobulin like receptor, two Ig domains and long cytoplasmic tail 5A)
- KIR2DL5B (killer cell immunoglobulin like receptor, two Ig domains and long cytoplasmic tail 5B)
- KIR2DP1 (killer cell immunoglobulin like receptor, two Ig domains pseudogene 1)
- KIR2DS1 (killer cell immunoglobulin like receptor, two Ig domains and short cytoplasmic tail 1)
- KIR2DS2 (killer cell immunoglobulin like receptor, two Ig domains and short cytoplasmic tail 2)
- KIR2DS3 (killer cell immunoglobulin like receptor, two Ig domains and short cytoplasmic tail 3)
- KIR2DS4 (killer cell immunoglobulin like receptor, two Ig domains and short cytoplasmic tail 4 (gene/pseudogene))
- KIR2DS5 (killer cell immunoglobulin like receptor, two Ig domains and short cytoplasmic tail 5)
- KIR3DL1 (killer cell immunoglobulin like receptor, three Ig domains and long cytoplasmic tail 1)
- KIR3DL2 (killer cell immunoglobulin like receptor, three Ig domains and long cytoplasmic tail 2)
- KIR3DL3 (killer cell immunoglobulin like receptor, three Ig domains and long cytoplasmic tail 3)
- KIR3DP1 (killer cell immunoglobulin like receptor, three Ig domains pseudogene 1)
- KIR3DS1 (killer cell immunoglobulin like receptor, three Ig domains and short cytoplasmic tail 1)
- KIR3DX1 (killer cell immunoglobulin like receptor, three Ig domains X1 (pseudogene))
- KLRC1 (killer cell lectin like receptor C1)
- LAIR1 (leukocyte associated immunoglobulin like receptor 1)
- LAIR2 (leukocyte associated immunoglobulin like receptor 2)
- LILRA1 (leukocyte immunoglobulin like receptor A1)
- LILRA2 (leukocyte immunoglobulin like receptor A2)
- LILRA3 (leukocyte immunoglobulin like receptor A3)
- LILRA4 (leukocyte immunoglobulin like receptor A4)
- LILRA5 (leukocyte immunoglobulin like receptor A5)
- LILRA6 (leukocyte immunoglobulin like receptor A6)
- LILRB1 (leukocyte immunoglobulin like receptor B1)
- LILRB2 (leukocyte immunoglobulin like receptor B2)
- LILRB3 (leukocyte immunoglobulin like receptor B3)
- LILRB4 (leukocyte immunoglobulin like receptor B4)
- LILRB5 (leukocyte immunoglobulin like receptor B5)
- LOC128966728 (putative killer cell immunoglobulin-like receptor like protein KIR3DP1)
- LYN (LYN proto-oncogene, Src family tyrosine kinase)
- NCR1 (natural cytotoxicity triggering receptor 1)
- PSG9 (pregnancy specific beta-1-glycoprotein 9)

GO term: immune response-inhibiting signal transduction
The cascade of processes by which a signal interacts with a receptor, causing a change in the level or activity of a second messenger or other downstream target, and ultimately leading to inhibition of an immune response.
Identifier: GO:0002765
Parent terms: is a immune response-regulating signaling pathway
Child terms with annotated genes: immune response-inhibiting cell surface receptor signaling pathway (46)
